KEGG Pathways
Organism: Homo sapiens
Source: Harmonizome
sets of proteins participating in pathways from KEGG

## 1,4 dichlorobenzene degradation
The chemical reactions and pathways resulting in the breakdown of 1,4-dichlorobenzene (p-dichlorobenzene or paramoth), a derivative of benzene with two chlorine atoms attached at opposite positions on the ring. (Gene Ontology, GO_0019261)
Genes: CMBL

## styrene degradation
The chemical reactions and pathways resulting in the breakdown of styrene, an aromatic hydrocarbon liquid used in the manufacture of polystyrene. (Gene Ontology, GO_0042207)
Genes: FAH, GSTZ1, HGD

## peptidoglycan biosynthesis
The chemical reactions and pathways resulting in the formation of peptidoglycans, any of a class of glycoconjugates found in bacterial cell walls. (Gene Ontology, GO_0009252)
Genes: GLUL, PGLYRP2

## monoterpenoid biosynthesis
The chemical reactions and pathways resulting in the formation of monoterpenoid compounds, terpenoids having a C10 skeleton. (Gene Ontology, GO_0016099)
Genes: CYP2C19, CYP2C9

## terpenoid biosynthesis
The chemical reactions and pathways resulting in the formation of terpenoids, any member of a class of compounds characterized by an isoprenoid chemical structure. (Gene Ontology, GO_0016114)
Genes: FDFT1, FDPS, GGPS1, IDI1, IDI2, SQLE

## lysine biosynthesis
The chemical reactions and pathways resulting in the formation of lysine, 2,6-diaminohexanoic acid. (Gene Ontology, GO_0009085)
Genes: AADAT, AASDHPPT, AASS, KARS1

## inositol metabolism
The chemical reactions and pathways involving inositol, 1,2,3,4,5,6-cyclohexanehexol, a growth factor for animals and microorganisms. (Gene Ontology, GO_0006020)
Genes: ALDH6A1, TPI1

## vitamin b6 metabolism
The chemical reactions and pathways involving any of the vitamin B6 compounds: pyridoxal, pyridoxamine and pyridoxine and the active form, pyridoxal phosphate. (Gene Ontology, GO_0042816)
Genes: AOX1, PDXK, PDXP, PNPO, PSAT1

## retinol metabolism
The chemical reactions and pathways involving retinol, one of the three compounds that makes up vitamin A. (Gene Ontology, GO_0042572)
Genes: ALDH1A1, ALDH1A2, RDH5

## taurine and hypotaurine metabolism
Genes: BAAT, CDO1, CSAD, GAD1, GAD2, GGT1

## c5 branched dibasic acid metabolism
Genes: HACL2, SUCLA2

## cyanoamino acid metabolism
The chemical reactions and pathways involving cyanoamino acids, amino acid derivatives that contain a cyanide group. (Gene Ontology, GO_0033052)
Genes: ASRGL1, GBA1, GBA3, GGT1, SHMT1, SHMT2

## lipoic acid metabolism
The chemical reactions and pathways involving lipoate, 1,2-dithiolane-3-pentanoate, the anion derived from lipoic acid. (Gene Ontology, GO_0009106)
Genes: LIAS, LIPT1

## biotin metabolism
The chemical reactions and pathways involving biotin, cis-tetrahydro-2-oxothieno(3,4-d)imidazoline-4-valeric acid; the (+) enantiomer is very widely distributed in cells and serves as a carrier in a number of enzymatic beta-carboxylation reactions. (Gene Ontology, GO_0006768)
Genes: BTD, HLCS, SPCS1, SPCS3

## d arginine and d ornithine metabolism
Genes: DAO

## d glutamine and d glutamate metabolism
Genes: GLS, GLS2, GLUD1, GLUD2

## novobiocin biosynthesis
Genes: GOT1, GOT2, TAT

## alkaloid biosynthesis i
Genes: DDC, GOT1, GOT2, TAT, TYR

## nucleotide sugars metabolism
Genes: GALE, GALT, TGDS, UGDH, UGP2, UXS1

